selegiline
Homo sapiens, DSigDB

Evidence: approved drug, PubChem bioassay activity

Targets (9):
- ADRA2A (adrenoceptor alpha 2A): IC50 1.798 uM
- ADRA2B (adrenoceptor alpha 2B): IC50 0.376 uM
- CYP1A2 (cytochrome P450 family 1 subfamily A member 2)
- CYP2C19 (cytochrome P450 family 2 subfamily C member 19)
- CYP2C9 (cytochrome P450 family 2 subfamily C member 9)
- CYP2D6 (cytochrome P450 family 2 subfamily D member 6 (gene/pseudogene))
- CYP3A4 (cytochrome P450 family 3 subfamily A member 4)
- MAOA (monoamine oxidase A): IC50 0.06725 uM; IC50 2.984 uM; Ki 9.06 uM
- MAOB (monoamine oxidase B): IC50 1.7e-05 uM; IC50 0.0013 uM; IC50 0.00613 uM; IC50 0.013 uM
